Organism: Rattus norvegicus
Source: Rat Genome Database disease ontology annotations
Evidence codes: ISO sequence orthology

Genes annotated directly (4):
- Fbxl4 (F-box and leucine-rich repeat protein 4): ISO from ClinVar PMID:23993193
- Gata6 (GATA binding protein 6): ISO from ClinVar PMID:25741868
- Pc (pyruvate carboxylase): ISO from ClinVar PMID:28492532
- Ppp1r12b (protein phosphatase 1, regulatory subunit 12B): ISO from ClinVar

Further genes annotated to more specific terms (2):
Dld, Lars2

Disease: Congenital Infantile Lactic Acidosis
Identifier: DOID:9004872
Synonyms: CONGENITAL LACTIC ACIDOSIS
Parent terms: is a lactic acidosis
Child terms with annotated genes: dihydrolipoamide dehydrogenase deficiency (1); HYDROPS, LACTIC ACIDOSIS, AND SIDEROBLASTIC ANEMIA (1)
